Myeloid Leukemia, Chronic-Phase
Homo sapiens, Rat Genome Database disease ontology annotations

The initial phase of chronic myeloid leukemia consisting of an relatively indolent period lasting from 4 to 7 years. Patients range from asymptomatic to those exhibiting ANEMIA; SPLENOMEGALY; and increased cell turnover. There are 5% or fewer blast cells in the blood and bone marrow in this phase.

Identifier: DOID:9002867
Synonyms: Chronic Granulocytic Leukemia, Stable Phase; Chronic Myelogenous Leukemia, Chronic Phase; Chronic Myeloid Leukemia, Chronic Phase; Chronic Myeloid Leukemia, Stable-Phase; Granulocytic Leukemia, Chronic Phase; Myelogenous Leukemia, Chronic Phase
Parent terms: is a chronic myeloid leukemia
Evidence codes: IAGP association of genotype and phenotype; IDA direct assay; IEP expression pattern

Genes annotated directly (6):
- ABL1 (ABL proto-oncogene 1, non-receptor tyrosine kinase): IDA PMID:11559572 | disease progression, IEP PMID:19344397
- BCR (BCR activator of RhoGEF and GTPase): disease progression, IEP PMID:19344397
- CYP3A5 (cytochrome P450 family 3 subfamily A member 5): treatment, IAGP PMID:23394475
- ERCC1 (ERCC excision repair 1, endonuclease non-catalytic subunit): treatment, IAGP PMID:22821389
- GFI1 (growth factor independent 1 transcriptional repressor): IEP PMID:19887785 | disease progression, IEP PMID:23411466
- GFI1B (growth factor independent 1B transcriptional repressor): IEP PMID:19360458
